Organism: Homo sapiens
Source: Harmonizome dataset GO Biological Process Annotations 2023
Set type: biological process
Association: gene-biological process associations from curated gene annotations
Measurement: association by literature curation

Genes (29):
- TOMM5 (translocase of outer mitochondrial membrane 5)
- TIMM22 (translocase of inner mitochondrial membrane 22)
- PRICKLE4 (prickle planar cell polarity protein 4)
- ROMO1 (reactive oxygen species modulator 1)
- TIMM29 (translocase of inner mitochondrial membrane 29)
- TIMM9 (translocase of inner mitochondrial membrane 9)
- TIMM13 (translocase of inner mitochondrial membrane 13)
- TOMM22 (translocase of outer mitochondrial membrane 22)
- COX18 (cytochrome c oxidase assembly factor COX18)
- TOMM7 (translocase of outer mitochondrial membrane 7)
- HSP90AA1 (heat shock protein 90 alpha family class A member 1)
- TOMM70 (translocase of outer mitochondrial membrane 70)
- TOMM40 (translocase of outer mitochondrial membrane 40)
- MTCH2 (mitochondrial carrier 2)
- MOAP1 (modulator of apoptosis 1)
- TOMM20 (translocase of outer mitochondrial membrane 20)
- TIMM8B (translocase of inner mitochondrial membrane 8 homolog B)
- TIMM8A (translocase of inner mitochondrial membrane 8A)
- TRMT10B (tRNA methyltransferase 10B)
- TIMM10 (translocase of inner mitochondrial membrane 10)
- TIMM10B (translocase of inner mitochondrial membrane 10B)
- MAIP1 (matrix AAA peptidase interacting protein 1)
- HSPA4 (heat shock protein family A (Hsp70) member 4)
- SAMM50 (SAMM50 sorting and assembly machinery component)
- MTX1 (metaxin 1)
- MTCH1 (mitochondrial carrier 1)
- NDUFA13 (NADH:ubiquinone oxidoreductase subunit A13)
- MTX2 (metaxin 2)
- AGK (acylglycerol kinase)

Gene set: protein insertion into mitochondrial membrane
The process that results in the incorporation of a protein into a mitochondrial membrane. (Gene Ontology, GO_0051204)
Link: http://amigo.geneontology.org/amigo/term/GO_0051204
